Organism: Homo sapiens
Source: Enrichr library Orphanet Augmented 2021
Set type: genes associated with a disease
Resource: http://www.orphadata.org/

Genes (101):
TRBC1, NLRC3, BIN2, TMC8, TBX21, CD8A, TBC1D10C, ICOS, GZMK, SEPTIN1, C11orf21, CXCR3, CD40LG, ZNF831, GRAP2, CYTH4, CD3D, CD52, PRF1, SNX20, SIRPG, TRBC2, GBP5, GPR174, FASLG,
CD3E, TRGV10, TAGAP, TNFSF8, GIMAP5, CD247, GZMB, XCL2, ZAP70, PSTPIP1, GIMAP7, TRDC, CD53, ITK, RASAL3, GMFG, ACAP1, PTPRC, PYHIN1, ARHGAP9, IL2RB, TRBV19, ZNF683, KLRK1, KLRB1,
DOK2, CD3G, TRAF3IP3, GZMA, CD48, IL2RG, CTSW, TIGIT, CD2, CD5, P2RY10, LTB, GIMAP1, IL10RA, LCK, IL18RAP, TRGC2, UBASH3A, THEMIS, JAML, LCP2, NKG7, CD244, PTPRCAP, CST7,
DPEP2, CD96, TRAT1, TRAC, GZMH, SELL, SLAMF1, SASH3, CD7, SKAP1, CD8B, ITGAL, S1PR4, SLAMF6, CD300A, GZMM, CYTIP, GPR171, NCR3, SH2D1A, SIT1, GIMAP6, GIMAP4, GNLY, CD6,
FCRL6

Gene list: Fatal post-viral neurodegenerative disorder ORPHA:391343
